# abnormal female reproductive system morphology

Organism: Mus musculus (genes given as human orthologs)
Source: Harmonizome dataset MPO Gene-Phenotype Associations
Set type: phenotype
Association: gene-phenotype associations from phenotyping studies of knockout mice
Measurement: association by various assays depending on phenotype

any structural anomaly of the organs associated with producing offspring in the gender that bears the offspring (Mammalian Phenotype Ontology, MP_0001119)

Genes (331):
ABCA1, ACOX1, ACSL4, ACVR2A, ADAMTS1, ADM, ADRM1, AFP, AHR, AKT1, AKT2, AMBP, AMH, ANTXR1, ANTXR2, APC, AR, ARID5B, ASPM, ATM, ATR, BAX, BBS4, BCL2, BCL2L1,
BECN1, BMAL1, BMF, BMP15, BMP5, BMPR1B, BRCA1, BRCA2, CABLES1, CACNA2D2, CACNB4, CALCRL, CAMK4, CASP2, CASP3, CAV1, CBL, CBS, CBX2, CCDC169-SOHLH2, CCNB1IP1, CCND2, CCS, CD44, CDK2,
CDK4, CDK6, CDKN1B, CDKN1C, CEBPB, CENPB, CFTR, CGA, CHD2, CHD7, CHST10, CHST8, CLPP, COL1A1, COMT, CPEB1, CR1L, CRTC1, CSF1, CSF2, CYP11B2, CYP19A1, CYP27B1, CYP7B1, DACT1,
DAZ2, DAZAP1, DDR2, DDX20, DHX58, DLG1, DMC1, DMRTA1, DND1, DRD2, EBF2, EFEMP1, EFNB2, EGFR, EGR1, ELAVL1, EMX2, EPHA1, ERRFI1, ESR1, ESR2, EWSR1, EXO1, FADS2, FANCA,
FANCC, FANCD2, FANCG, FANCL, FANCM, FAS, FBN1, FIGLA, FOS, FOXC1, FOXJ1, FOXL2, FOXN1, FOXO3, FSHB, FSHR, FST, FZD1, FZD4, GADD45G, GALP, GATA5, GDF9, GDNF, GGT1,
GHR, GJA1, GJA4, GLI3, GNPAT, GNRH1, GNRHR, GPC3, GPR149, HCST, HELQ, HERC2, HFM1, HMGA2, HOXA10, HOXA11, HOXA13, HPGD, HSF2, IFNG, IFNGR1, IGF2R, IL11RA, IL15, IL2RG,
IMMP2L, INHA, INHBA, IRS2, ITGB7, KIF19, KISS1, KISS1R, KIT, KITLG, KL, KPNA1, KRAS, KRT14, LAMC1, LATS1, LBR, LEP, LEPR, LFNG, LGR4, LHB, LHCGR, LHFPL2, LHX1,
LHX3, LHX9, LIF, LIN28A, LIPC, LMX1A, LOXL1, LRP2, LRP6, LZTS2, MAD2L2, MAGEL2, MARK2, MCM8, MCM9, MCPH1, MEI4, MEIOB, MEN1, MEOX2, MERTK, MIDN, MKS1, MLH1, MOS,
MSH4, MSH5, MST1R, NANOS3, NBN, NCOA1, NCOA3, NHLH2, NOBOX, NOS1, NOS2, NOS3, NPC1, NPR2, NR0B1, NR1H2, NR1H3, NR2F2, NR5A1, NR5A2, NTRK2, NUPR1, OSR1, OTX1, OVOL1,
PABPC1L, PAX2, PAX8, PCSK6, PCYT1B, PDCD4, PGD, PGR, PHB2, PIK3CA, PIN1, PLG, PORCN, POSTN, PRDM9, PRKCE, PRLR, PROKR2, PROP1, PSEN1, PSMC3IP, PTEN, PTGER2, PTGS1, PTGS2,
PTH2, PTP4A2, PTPN6, PTX3, PXMP2, RAB25, RAD21L1, RAD51C, RANBP9, RBMS1, REC8, RET, RORA, RSPO1, RSPO2, RXFP1, SAFB, SALL4, SELENBP1, SGPL1, SH2B1, SHH, SIRT1, SLX4, SMC1B,
SMCHD1, SMPD3, SOD1, SOX3, SP4, SPATA22, SPO11, SRY, STAR, STRA8, SUN1, SYCE1, SYCE2, SYCE3, SYCP1, TAF4B, TBPL2, TBX3, TCF21, TERB1, TET1, TEX12, TGFB2, TIAL1, TIMP1,
TIPARP, TMPRSS6, TNF, TNFAIP6, TOM1L2, TP53, TP63, TP73, TRIM25, TRIP13, TYROBP, UBB, UBE3A, VANGL2, VDR, VGF, WHRN, WNT4, WNT5A, WNT6, WNT7A, WNT9B, WT1, WWOX, YBX2,
ZC3HC1, ZFX, ZGLP1, ZP1, ZP2, ZP3

Link: http://www.informatics.jax.org/searches/Phat.cgi?id=MP:0001119
